# GP2D

Organism: Homo sapiens
Source: Harmonizome dataset Klijn et al., Nat. Biotechnol., 2015 Cell Line Gene Expression Profiles
Set type: cell line
Association: gene-cell line associations by differential expression of gene across cell lines
Measurement: gene expression by RNA-seq

High expression (765):
PANK1, IPMK, PHETA1, BSG, TBC1D12, AIFM3, SATB2, DLG3, FAR1, CFAP263, ME2, GSPT2, TMEM54, HR, LGALS4, SMAGP, LYG1, IVD, ACAA2, TPRG1L, AZIN2, NEK4, XPNPEP3, ALDH1B1, HADH,
CRYBG1, PRSS54, STOX1, PCBD1, H19, ARHGAP32, MGAT4A, RPS15AP10, TRIM2, CASP6, SLC51A, PRELID2, ZNF703, CMTM4, FBXO6, KIF1C, FDFT1, SLC67A2, BCKDHB, RAB40B, UNG, ACADS, IP6K2, PIK3C2B, LDHD,
EIF4A3, TFAP2E, MPND, CEL, IFT54, SRPK1, CLN3, LLGL2, USP54, TTC38, ALDH18A1, EPHB3, VIL1, ZNF638-IT1, SP6, LSS, GPSM2, ACER2, HMGCR, MLXIPL, SH3D19, SAMD13, ZNF518A, EPB41L4B, SELENBP1,
BDH1, LOC100506071, PRDX2, TSEN2, DHRS4L2, ZC3H12B, SMPDL3A, SREBF1, BEND3, CKMT2, COCH, PADI2, AXIN1, TACR2, CD81, RAB11FIP4, MUC6, TRABD2A, SCO1, OTUD3, PPA1, FAM47E, LOC729603, CC2D1A, SUOX,
PTPN4, MYO5C, NOC3L, DSG2, FHIP1A, THNSL1, CISD1, ECHS1, PATL1, AXDND1, NOS3, SH3BGRL2, PAFAH2, ITGA9, GLB1L2, CHP1, DTX2P1-UPK3BP1-PMS2P11, GOLIM4, MPIG6B, PRR22, PDXK, SNHG28, LRP6, NIPAL1, IDH1,
PLEKHH1, PPARA, EIF4EBP2, ZNF575, SORBS1, MAPKAPK5, ANAPC4, MLEC, RAD54L, ACSM3, PDSS2, ERN2, AGAP11, ACSF2, LOC100506504, CROCC, TST, CXADR, MICOS10, PSMG1, PALD1, HOOK2, PITHD1, SCAP, LRRC75A,
MLXIP, KANK3, SUPV3L1, AGO1, MIGA2, KDM7A, SLC8B1, SGK2, RNF43, PANK3, KCNQ1, MEGF6, EHF, TIPE1, SIAE, ETHE1, FOXD2, HIGD2A, SHPK, CATSPERQ, LETM1, GIGYF2, ZFAT, MICOS10-NBL1, ABCD3,
ATP1A1, AGL, SLC27A4, CAMSAP3, LOC100506730, PLCB3, ACVR1C, PFKL, LARGE2, HSD11B2, CNNM3, DDC, PCYOX1, EHHADH, EPHB2, ACRBP, SCD, B3GNT4, DBI, PTBP3, PPP1R3B, RBM47, STK11, ADCY5, SERINC4,
DNAH7, LPCAT3, GOLGA2P5, STX3, GRSF1, BRME1, HIRA, GUCY2C, ANO7, EPHA10, ERBB3, NET1, MFAP2, BAHCC1, GAN, AFG3L2, LOC100507546, CAGE1, GPR157, GDAP2, RPS6KA1, ITM2C, HSD17B12, SPG7, QARS,
POMT1, ID2, MIR4720, DAPK2, SFMBT1, MCAT, NSD1, PXYLP1, ENGASE, RAPGEFL1, PRKAR2A, PIWIL4, FAIM, RETSAT, CYP51A1, CS, EEIG2, GRAMD4, C2orf72, ZNF778, NCKIPSD, ALDH6A1, DFFB, MANBA, MRPL16,
ZNF440, GPR35, DIP2A, ACOX2, TRPV1, TRIM24, APOBR, SBSPON, IARS2, NBL1, HNRNPK, LRRCC1, SP1, RAB40C, TSSK3, C10orf95-AS1, PPA2, TRIM7, FZD5, BCL6B, ACSS2, IMPACT, LFNG, TMEM150C, SPRED1,
TRPM4, MLLT3, BMP8A, SLC37A3, DGAT1, ANO9, MIER3, KLF11, C2orf69, CHCHD1, ZNF169, ZFAT-AS1, AP3M1, PPIF, MARVELD3, ALDH4A1, LPAR5, ETS2, MYO15B, OIP5, FABP5, FAAH, SLC23A3, SLC12A2, MINDY3,
MKRN1, CASC2, REEP6, CAPN15, CASP7, MTFMT, PMS2P9, TSEN54, CES3, CD101, KHSRP, SLC9A1, STXBP3, RCC1, RAVER2, MAST2, MACROH2A1, SLC29A1, MCU, SQOR, RNFT2, MED14, TATDN2, IMPDH1, VPS26A,
MFAP3L, C10orf95, MEX3D, ATP7B, RNPEP, SAR1A, HPCA, ZNF57, ATP1A1-AS1, PIK3R2, EHHADH-AS1, FAM135A, IBA57, SPPL3, SYBU, SIMC1, ARL6IP1, MRRF, AXIN2, MAMDC4, TM2D3, FMR1, GARNL3, KIF27, HSDL2,
SLC25A39, TMEM38A, ADCY6, SYNE2, C9orf152, CAMK2G, ZNF487, HSD11B1L, SF1, ZWINT, C6orf136, ZBTB8A, ADAM32, FASN, FGFR4, HDHD5, RASSF3, DLAT, LGALS3, LOC401127, CEP43, NUP160, GMCL1, CCDC186, IMPA2,
DTX4, TCAIM, SLC25A10, DHDDS, CNNM4, AACS, PLEKHG4, METAP1, AKAP1, ZMYND12, TPRN, CCNP, CERS4, CRYL1, TTC39B, TMEM62, AGAP5, DHRS4L1, RALGDS, PAIP2B, DDX3X, PRKCZ, ANKH, UNC119B, FAM229A,
NUP88, DDX21, CCDC24, CDHR5, ERLIN2, C1orf226, TRAF5, GSTM4, PDZD8, ZDHHC6, PRDX3, ARHGEF16, PDK1, MYO5B, DICER1, MAP7, SERINC5, ESRP1, USP7, TBC1D9B, SPATA33, GP1BA, WDR90, UQCRC1, RELCH,
RAB15, L2HGDH, ZIC2, CHAD, PDHB, CYP2D7, DENND4C, NAGA, ACBD5, FRRS1, STX10, ZFAND4, TMEM220, HDHD3, LRRC45, IDI2-AS1, KLF3, ODF2L, TCTN3, UBE2Q2, LARS2, PLCH1, ARHGEF10L, PLIN5, NUDT4,
HOOK1, SLC35A3, ZGLP1, RPL22L1, TMEM254, SLC3A1, MINK1, PEBP1, PTK7, GK5, NOP16, MXD3, HOXB3, GALM, RREB1, PLIN4, TLN2, PLPBP, ANPEP, PLEKHJ1, ECHDC2, RASL11A, SNORC, RTKN2, TSPAN15,
MCCC2, GGH, ZNF511, PYM1, SULT1A1, PCCA, TRMU, CCDC149, MAP3K21, UBE2D1, ALDH2, BBOF1, FRYL, CCDC6, MVD, ZFP36L2, F2RL1, S100A14, KYAT3, CEBPA, CLCC1, UBN2, KIAA1191, ZBED4, DYNC2I2,
CCAR1, FANCD2, VWA8, LOC100507520, AKR7L, MAP7D2, SLC2A8, MVK, ATP8B1, PAPSS2, TMEM52, TCF7, ZNF443, COX18, RHBDL1, DLL4, DOK4, PCYT2, MIR4695, ZSWIM5, SLC39A5, RPS24, BKGD, MPC2, EPPK1,
PHLPP2, KIF9, DHRS4, WNK2, TTC3, FBXO34, PAPLN, PHKG2, PILRB, HSD17B6, CPNE7, NRARP, DENND10, CASP2, PRDX5, PTPRB, IDH2, FGFR3, PGAP2, PRR15L, DNAH6, PRDM4, ABHD16A, PRR5, GLOD4,
SACK1E, MTRES1, FUT4, MED24, MIR3176, KCNQ1OT1, ZNF652, MYO1D, AMN, MYB, PLCE1, ANAPC16, AGMAT, IDI1, TCF25, PGAM5, RBFOX3, APOL4, NSMCE4A, NGEF, STAP2, PAQR8, ERI2, ZFYVE21, RCN2,
PPP1R36, MPST, PODXL2, KLF5, HNRNPAB, GPCPD1, PROM2, TFAP2A, DNAJC15, DHX15, DEPDC5, TMEM74B, ADCY4, CLCN2, TOB2, SORD, CCNI2, ABCA2, MMAB, MAP3K5, BMS1P4, FAM117B, CYB5A, PFKFB2, DCAF11,
PXMP2, FANCA, AFG2B, CALM1, EEA1, TTLL3, MAD2L1, ANKRD36B, PSCA, COQ3, GLYCTK, NLGN3, DHRS4-AS1, KLF4, MTCH2, CGREF1, SLC26A6, RAD51, PEX5, TMEM41B, NUDT19, LOC113230, LAD1, TTC19, AFAP1,
SGPL1, MRPL19, RPUSD4, NFXL1, SMPDL3B, LOC100506596, SEMA4G, USF3, STEAP3, GLS2, AK9, TULP4, HSPD1, ATP5F1A, EFNB1, ASB13, CBY3, GCAT, ATG16L1, VPS4B, COL11A2, MRPS16, ACSL5, TARDBP, INSR,
PRR14L, ADNP2, RAG1, ZNF618, FAM120A2P, NAE1, GRTP1, ZNF391, CFD, LDAH, ANKS6, INPP5A, SLC37A4, SLC35D1, LOC100132731, ATP5ME, EPHB4, PARP12, GNE, CAMK2N1, NAT1, TNK1, HNRNPH3, DLST, POLR3K,
USP43, NUAK2, CHDH, FAM162A, SLC25A25-AS1, CTDSP1, C1orf198, ANKRD19P, DDAH1, ARVCF, ZNF19, TSPAN6, SNRNP40, LNX2, RPL3, FAM76A, CYB5D1, ALPK3, ID3, INPP5J, MVB12B, TGIF1, SCAI, PRELID1, GRIN2D,
OGA, HOXB7, SIRAL2, SIM2, EML5, CAB39L, TMEM161A, APPL1, ABCB7, SLC30A9, SERAC1, TYRO3, STYX, NKD1, AAMP, ETFA, SAC3D1, MARCHF5, APEH, AIFM2, OSBP, KHK, CFAP69, DHCR24, NOXO1,
MIR4701, GPR160, ZNF792, HNRNPF, VAMP3, ARID3C, TSPYL1, TICRR, ATPAF1, ESPN, FN3K, LOC148709, LOC100506458, BMP2K, CCNJ, SETD1B, GRAMD2A, ABHD17C, ZFYVE19, TSPAN17, STK38L, CEMIP, CAT, PBX4, ABCC6,
FXYD3, CCNG1, COG2, PRXL2A, MIPEP, CAD, KAT2A, LOC100506314, GPD1L, TTF2, ARL13A, UNC119, ULBP3, PTCH1, GSTM3

Low expression (737):
SPAG9, SRGAP2, SRGAP2B, PEX19, PACS1, WDR45, ELOA, RRP15, COPA, SEPTIN7, ZNF530, VPS41, PDS5B, MB21D2, SLC25A14, CNDP2, TCEA2, ZNF547, ANO6, RBM42, HSPH1, KCNN3, TXNDC9, TRAPPC2B, ZNF529,
CNPY4, CDK17, ZNF649, PIGT, MEIS1, PLEKHG2, MEIS2, ATG12, ELOA-AS1, ZNF875, ZNF543, ZNF527, MYL6B, KHDC1, B2M, HOXA5, PARP8, RAB3GAP2, AGPAT1, ZNF83, ZNF175, GLYR1, PLEKHA8P1, ROCK1, BNIP2,
OPRL1, SRP19, EID2B, ZNF14, ZNF548, SCNM1, IRX5, RHOBTB3, ZNF550, TNFAIP8L2-SCNM1, CIRSR, ZNF585A, XYLT2, BACH2, ZNF304, COPS6, TBKBP1, LIX1L, ZNF827, EEF2K, SPOP, GPATCH2, ZNF595, USP11, NIT1,
ZNF850, ZNF350, MAP3K12, MFSD1, JAZF1, THADA, ATF2, RASSF5, PLA2G4C, ZNF808, EMC3, ZNF772, LINC01465, ASAP1, ST3GAL1, ZNF516, GLI1, RNU7-1, BRSK1, PIAS3, NCOA7, PHTF1, STX2, KCTD7, ZNF773,
PLAG1, PFKP, ZFHX3, IFRD1, UBE2E2, IGF1R, ZNF567, ZNF578, PURB, LOC100128130, SCAMP1-AS1, CNTLN, ZNF512B, FAM234B, SYS1, TMCO1, CHST14, ZNF461, SLC25A53, CEP170, ZNF419, LOC100129534, MEF2D, NFATC2, MSH2,
COX7A2, ZNF28, MTMR6, PRH1-PRR4, EFL1, LIMS2, SLC2A1-DT, MED10, NIM1K, ACHE, CRSP8P, MTNAP1, KCTD11, LOC100129361, SRP72, TMEM59L, ANKRD33B, EPHA4, ZNF585B, ALCAM, C19orf12, LOC100505951, FCRLB, EHBP1, MAN1B1-DT,
OSBPL8, IRF2BPL, ORAI2, MED8, MOSMO, RASA4B, PHAX, GNG4, DPYD, UBE2L6, SYNE1, NR2F1, GAD1, PCLO, YPEL5, BBS4, PLCG2, IDS, DBNL, LMCD1, CGNL1, TRIM6, LOC100132215, CSNK1G3, SLC12A4,
TNKS2, KIFC3, CFAP418, ZNF211, TLCD5, LINC01963, BTN2A2, SHOX2, LOC100129781, HIKESHI, MEX3B, CSF1, ZNF525, CRNDE, NEK7, KLHDC9, IK, RASA4, PPP1R18, MDFIC, SKIDA1, GLRX, LBH, TSC22D3, ACOT2,
MIR3655, H2BC8, GLDC, ZNF222, TLE4, CEP164, HSPA6, AP1M1, ATP6V0E1, TECPR1, FBXW11, SFXN1, P2RX5, STOML1, TMEM169, UBC, PSEN2, NKIRAS2, MRPL22, ZNF493, GDAP1, ST6GALNAC6, APLP1, APC, ST6GALNAC4,
FADD, FERMT2, DZIP3, ENTREP3, TSPAN31, WDR5B, NRDC, PRCC, PDZD11, ARRDC1-AS1, PRICKLE1, METTL23, PFDN2, ZNF274, ZNF614, AMZ2, OGFRL1, HCG18, BNIP1, ZNF383, NXN, ZNF611, PHF20L1, DDIT3, TMEM263,
FLJ42351, CEP63, ANK2, TOGARAM1, SNAPIN, TRPS1, CLDND1, HCFC2, DDX50, TMEM145, EDARADD, DNAJC18, CPSF2, BPNT2, ETS1, CBS, FKBP1A, CHFR, LIMD2, CSF1R, PJA1, ZNF726, PRH1, DNAJB5, SDCCAG8,
POLR3D, MAPK11, SHKBP1, PKN1, ARHGEF25, PCDHGB2, APOBEC3F, KREMEN2, MDGA1, RHCE, HBEGF, CIDECP1, NIBAN1, LOC100506844, SMUG1, PMS2P5, AGBL2, SLC25A32, ZNF300, COPS8, C1orf56, TSLIG3A, TGFB1, ROBO1, MGAT5B,
LINC00957, TIGD6, RGS19, PCDHGB1, NFATC1, PCDHGB3, PKP4, FTO-IT1, PPP3CA, ZBTB20, TFPT, ZNF404, ARID4A, VPS8, SOAT2, PCDHGA6, LOC642361, LOC728752, SNPH, PCDHGB4, LOC100507599, PCDHGA1, PCDHGA4, CASP9, PHLDB2,
ATP8B3, NR1H2, ZNF845, PI4KA, PABIR1, FAM167A, SEC31A, DYNC1I2, NUP210L, PCDHGA5, CLK3, FER1L5, PCDHGA7, GRAMD1B, ATG2B, PCDHGA2, SLC26A10P, SEC62, GOSR2, MDK, FAM131A, COPS2, PCDHGA8, WBP2, GTPBP2,
PCDHGA9, KCTD12, ANXA6, NEURL2, LOC153684, LINC00921, SKIC3, MIR4657, TP53RK, ZNF813, PCDHGA3, PCDHGB5, MED27, PCDHGA12, PCDHGA11, TLR1, KHDRBS3, PHGDH, TTF1, PCDHGB6, STK4-DT, ZNF85, ITPR1, ABHD16B, DMXL1,
ATP10D, PGM5P2, WDR88, STARD3NL, AIP, PCDHGC4, ATOX1, PCDHGC5, DGUOK, HOXA3, SPATC1L, NFKB2, PKD1L3, PPHLN1, MIR635, MIR4743, DCAF13, SLC2A12, FIS1, WIPI1, CCDC127, GADD45B, SLC15A4, ARHGEF6, PCDHGB7,
CUTALP, FBXO48, DCBLD2, MECP2, ZDHHC2, RBM27, ZBTB18, GAL3ST3, DDX23, SCN1B, DRC1, LOC100506023, PRRC1, BFAR, DUSP1, PPP4R4, ZNF34, SPATS2, ZNF143, SLC39A13, B4GALNT1, FKBP1A-SDCBP2, MED22, CLIP4, NRCAM,
WIPF1, BNIP3, SYS1-DBNDD2, CPEB4, UBE3B, ARL16, APBB1, LOC100506136, ZNF449, IRF9, BLCAP, C1S, RNF113A, VEGFB, TAF10, STX16, HSD17B1, IFI6, ZNF281, ROR1, WLS, WDR46, SLC35F6, OXTR, ZC3HC1,
ZNF776, ELMO2, RAB2B, TMEM50A, NBPF15, SERPINE3, NEAT1, CERS5, INHBE, PANX2, C11orf68, ARPC1B, UMAD1, CCDC91, VGF, PCDHGA10, TAS2R68P, TAS2R20, SH2D3C, ARRDC3, YIPF1, NUBPL, SMG8, CD99L2, DMXL2,
MCRIP1, IL10RB, ZNF613, EML2-AS1, NSMCE2, TJAP1, UBE2Q1, DTX3, CPSF4L, COMMD10, CARS1, SAMD14, MCPH1, SGCE, ERVK3-1, VIPAS39, RASSF2, SCUBE3, TAX1BP1, WWC2, SERTAD1, ROMO1, GNAI1, GBA1, HIVEP2,
CHD8, FTO, SIX4, METTL22, PANK2, WDR36, MPV17, ZNF625-ZNF20, BICD1, FKBP15, PCDHGC3, NAGK, ACOT1, ILF2, USP13, SMPD1, HOXC6, ZNF571, STEEP1, ZNF785, LOC100630918, TBCC, SOAT1, GIT2, SMC5-DT,
GPSM3, LPP-AS2, TRIM8, PTPN12, GRINA, PFDN4, SOCS1, ITGAM, HOOK3, ZNF681, LOC100507634, IGDCC4, OSTM1, MIR423, DENND4A, NPAT, CREBRF, E2F3, POLD4, GAMT, SLX1A, CSRNP1, LINC00963, GPATCH11, EEF1A2,
ZNF444, RBM8A, LOC100147773, COXFA4L2, ZNF160, CHRM4, RBMS1, SLC38A2, LCAT, YWHAG, ZFAND3, POLK, CLASP1, ATP8B2, LIN37, STK3, FBXO43, WFDC3, DEGS1, SPEG, MEIS3, SUSD5, EID1, BBS10, SYNGR1,
WDR26, KIF26B, AGFG2, CSGALNACT2, EXOC3-AS1, QKI, XPR1, ZNF112, ZRANB3, ZSWIM6, LUZP6, PDRG1, MTPN, HAX1, KIRREL1, DIRAS1, DYNLRB1, A4GALT, ZNF544, ANGPT2, SNX17, PIP4P2, PPP1R11, LYRM4, MPI,
LOC100506753, ITPR2, CBX4, RELB, BLZF1, NR4A3, MED16, TSPAN4, SHISA4, FAM114A2, MPLKIP, TBCB, BHLHE40, CDH26, H2BC18, FBXL9P, MSH6, TRIB2, ACCS, ITGA5, SENP1, NFE2, LOC493754, ZNF329, STAG3L4,
SKA2, SART1, ANXA2R, TMEM121, ZFAND2A, LOC100506674, NAB2, EIF2S2, POLR3C, RNASEH1, SNURF, PSMC5, TSC22D2, PSMC3, CRCP, WHAMMP3, PIP4K2A, PPIA, OBSL1, LCA5, PIGM, SNRPN, SNAPC5, ACAP1, HDGFL3,
PRPF6, ZNF20, DNAJC3-DT, KBTBD2, ERCC1, ZNRD2, CHST12, AKAP12, PIBF1, RUNX1, ZNF609, XPOT, SMC4, NMT1, SLC1A4, AKT3, ZC3H13, PDGFA, PSME3, H2BC7, RPS27, RTF2, PAQR7, WDR35, SYT11,
COMMD7, ZNF571-AS1, RALBP1, SPECC1L, ARTN, ZNF506, MAP7D1, ZNF225, HIRIP3, IDH3G, IKBKG, C7orf25, SIX1, CCND3, DLX1, TCF4, PHOX2A, MIR4315-1, ZNF586, PKD1L2, EXOC2, RGL1, KLHL5, SNORA13, MLLT11,
BNIP3L, HEG1, ZBTB11-AS1, SCRN3, G6PC3, IGFBP6, MMP24, MORC2-AS1, FUZ, IL1RAP, COG1, ATP6V1E1, SLC9B2, LTN1, RAP1B, FNTA, LENG1, SPATA31H1, QTMAN, NR1D2, GCNT2, TEX28, GPS2, CAMK2B, SP110,
TLR6, IQCJ-SCHIP1, DST, SELPLG, TRIM56, GUSBP1, OTUD6B-AS1, CNST, FRMD6-AS1, AFAP1L1, MIR1204, NAV3
